# plts, sil- wt2+3 only

Organism: Homo sapiens
Source: Enrichr library Enrichr Users Contributed Lists 2020
Set type: gene lists contributed by users
Resource: https://maayanlab.cloud/Enrichr

Genes (76):
- SNRPD2 (small nuclear ribonucleoprotein D2 polypeptide)
- PPM1B (protein phosphatase, Mg2+/Mn2+ dependent 1B)
- ARL8A (ARF like GTPase 8A)
- NDUFA3 (NADH:ubiquinone oxidoreductase subunit A3)
- AHNAK2 (AHNAK nucleoprotein 2)
- MFGE8 (milk fat globule EGF and factor V/VIII domain containing)
- KATNAL2 (katanin catalytic subunit A1 like 2)
- ISOC1 (isochorismatase domain containing 1)
- CUL2 (cullin 2)
- CALD1 (caldesmon 1)
- ADK (adenosine kinase)
- CHMP6 (charged multivesicular body protein 6)
- HNRNPA1 (heterogeneous nuclear ribonucleoprotein A1)
- FABP5 (fatty acid binding protein 5)
- BSG (basigin (Ok blood group))
- PYGB (glycogen phosphorylase B)
- NAT10 (N-acetyltransferase 10)
- GNAQ (G protein subunit alpha q)
- PDHX (pyruvate dehydrogenase complex component X)
- PIK3CB (phosphatidylinositol-4,5-bisphosphate 3-kinase catalytic subunit beta)
- TMEM165 (transmembrane protein 165)
- HNRNPA1L2 (heterogeneous nuclear ribonucleoprotein A1 like 2)
- STK4 (serine/threonine kinase 4)
- EIF4B (eukaryotic translation initiation factor 4B)
- GCLC (glutamate-cysteine ligase catalytic subunit)
- CPT2 (carnitine palmitoyltransferase 2)
- RPS5 (ribosomal protein S5)
- PITRM1 (pitrilysin metallopeptidase 1)
- FABP5P3 (fatty acid binding protein 5 pseudogene 3)
- HIBCH (3-hydroxyisobutyryl-CoA hydrolase)
- NDUFA9 (NADH:ubiquinone oxidoreductase subunit A9)
- IPO7 (importin 7)
- SCPEP1 (serine carboxypeptidase 1)
- TAOK3 (TAO kinase 3)
- THOP1 (thimet oligopeptidase 1)
- PMPCA (peptidase, mitochondrial processing subunit alpha)
- NT5C (5', 3'-nucleotidase, cytosolic)
- SNRPB2 (small nuclear ribonucleoprotein polypeptide B2)
- MTDH (metadherin)
- AS3MT (arsenite methyltransferase)
- AP3B1 (adaptor related protein complex 3 subunit beta 1)
- TMSB10 (thymosin beta 10)
- TIMCC (TIM double twin CX3C motif chaperone)
- ITGB1 (integrin subunit beta 1)
- PRKAR2B (protein kinase cAMP-dependent type II regulatory subunit beta)
- PCCB (propionyl-CoA carboxylase subunit beta)
- CMTM4 (CKLF like MARVEL transmembrane domain containing 4)
- ZMPSTE24 (zinc metallopeptidase STE24)
- CLU (clusterin)
- RPS27L (ribosomal protein S27 like)
- RBX1 (ring-box 1)
- PFDN4 (prefoldin subunit 4)
- DNPEP (aspartyl aminopeptidase)
- HNRNPA1L3 (heterogeneous nuclear ribonucleoprotein A1 like 3)
- OPA1 (OPA1 mitochondrial dynamin like GTPase)
- BCL2L1 (BCL2 like 1)
- IDE (insulin degrading enzyme)
- TXN2 (thioredoxin 2)
- NBEAL2 (neurobeachin like 2)
- SAE1 (SUMO1 activating enzyme subunit 1)
- PDIA5 (protein disulfide isomerase family A member 5)
- NPEPPS (aminopeptidase puromycin sensitive)
- SEC61G (SEC61 translocon subunit gamma)
- PYGM (glycogen phosphorylase, muscle associated)
- EIF6 (eukaryotic translation initiation factor 6)
- NMT1 (N-myristoyltransferase 1)
- CORO7 (coronin 7)
- DERL1 (derlin 1)
- TIMM44 (translocase of inner mitochondrial membrane 44)
- CHCHD6 (coiled-coil-helix-coiled-coil-helix domain containing 6)
- STX7 (syntaxin 7)
- ANXA11 (annexin A11)
- AZGP1 (alpha-2-glycoprotein 1, zinc-binding)
- ANP32B (acidic nuclear phosphoprotein 32 family member B)
- SPR (sepiapterin reductase)
- DYNLRB1 (dynein light chain roadblock-type 1)
